Steroid biosynthesis
Mus musculus, miEAA, KEGG mature

microRNAs (36):
mmu-miR-10a-5p mmu-miR-10b-5p mmu-miR-1195 mmu-miR-124-3p mmu-miR-125a-3p mmu-miR-139-5p mmu-miR-149-5p mmu-miR-17-5p mmu-miR-181a-5p mmu-miR-181b-5p mmu-miR-1955-5p mmu-miR-24-3p mmu-miR-26a-5p mmu-miR-297a-5p mmu-miR-298-5p mmu-miR-3082-5p mmu-miR-3089-5p mmu-miR-324-3p mmu-miR-329-3p mmu-miR-339-5p mmu-miR-340-3p mmu-miR-340-5p mmu-miR-34b-5p mmu-miR-362-3p mmu-miR-362-5p
mmu-miR-382-5p mmu-miR-431-5p mmu-miR-665-3p mmu-miR-669e-5p mmu-miR-694 mmu-miR-706 mmu-miR-709 mmu-miR-758-3p mmu-miR-7b-5p mmu-miR-804 mmu-miR-9-5p
